Distal Amyotrophy
Homo sapiens, Harmonizome dataset DisGeNET Gene-Disease Associations

Muscular atrophy affecting muscles in the distal portions of the extremities. (Human Phenotype Ontology, HP_0003693)

Link: https://www.disgenet.org/browser/0/1/0/C1848736
Set type: disease
Association: gene-disease associations curated from genetic association studies
Measurement: genetic association by data aggregation from genome-wide association and other genetic association studies

Genes (106):
ZFYVE26, PLEKHG5, CHP1, TIA1, SLC18A3, SPART, MRE11, PNPLA6, SDHA, BSCL2, ALS2, ATXN3, SDHB, KIF1B, ANO5, NEFL, SDHAF1, SPAST, PMP22, SOX10, ATXN2, NDRG1, GARS1, GNE, POLG,
AFG3L2, SYT2, SLC25A1, SOD1, DCTN1, LMNA, TYMP, SIGMAR1, FBLN5, APTX, VPS13D, ATL1, IGHMBP2, VCP, DYSF, DNM2, ZBTB20, SH3TC2, MSTO1, MPZ, IBA57, KIF1A, STUB1, GDAP1, KLC2,
DCAF8, SPTBN4, EGR2, DOK7, VAMP1, TRPV4, PRX, MME, NDUFA9, REEP1, ADSS1, MYH14, COL13A1, ABCA1, ATXN1, COA7, GAN, ABHD12, AGL, TBCE, SBF2, TDP1, MYO9A, YARS1, ATAD3A,
SDHD, SNAP25, SLC5A7, MED25, ATP7A, GBA2, HSPB1, JPH1, ANG, AGRN, LRP12, B4GALNT1, RAB7A, MTMR2, SETX, MPV17, MFN2, KIF1C, GJB1, C19orf12, SPG11, SACS, PRPS1, MYOT, CHAT,
ZC4H2, HSPB8, LRSAM1, LITAF, CCT5, COASY
